Organism: Homo sapiens
Source: Harmonizome dataset COMPARTMENTS Curated Protein Localization Evidence Scores
Set type: cellular component
Association: protein-cellular component associations by integrating evidence from manual literature curation
Measurement: association by literature curation

Genes (9):
ULK2, ULK1, ATG14, WIPI2, WIPI1, ATG2A, RB1CC1, ATG5, ATG12

Set: pre-autophagosomal structure membrane
A cellular membrane associated with the pre-autophagosomal structure. (Gene Ontology, GO_0034045)
